QUINIDINE GLUCONATE
Homo sapiens, Harmonizome dataset DGIdb Drug Targets 2026

Link: https://dgidb.org/results?searchType=drug&searchTerms=QUINIDINE GLUCONATE
Set type: drug
Association: protein-drug associations by data aggregation and curation
Measurement: association by data aggregation

Genes (10):
SCN7A, SCN11A, SCN3A, SCN4A, SCN2A, SCN8A, SCN1A, SCN10A, SCN9A, SCN5A
